Disease: autosomal dominant intellectual developmental disorder 39
Species: Rattus norvegicus
Database: Alliance of Genome Resources disease annotations
Description: An autosomal dominant intellectual developmental disorder that has material basis in an autosomal dominant heterozygous mutation in the MYT1L gene on chromosome 2p25.3.
Identifier: DOID:0070069
Synonyms: autosomal dominant mental retardation 39; autosomal dominant mental retardation 39, and obesity; autosomal dominant non-syndromic intellectual disability 39; INTELLECTUAL DISABILITY, AUTOSOMAL DOMINANT 39; MRD39; MYT1L-RELATED CONDITION
Parent terms: is a autosomal dominant intellectual developmental disorder
Evidence codes: IEA electronic annotation

Associated genes (1):
- Myt1l (myelin transcription factor 1-like): implicated via orthology, IEA based on MYT1L (Hsa), Myt1l (Mmu)
